Organism: Homo sapiens
Source: Enrichr library Rare Diseases AutoRIF Gene Lists
Set type: genes associated with a disease
Resource: https://amp.pharm.mssm.edu/geneshot/

Genes (16):
- CAV1 (caveolin 1)
- CAV3 (caveolin 3)
- CAVIN1 (caveolae associated protein 1)
- CDC42BPA (CDC42 binding protein kinase alpha)
- CLCN1 (chloride voltage-gated channel 1)
- DAG1 (dystroglycan 1)
- DYSF (dysferlin)
- GAA (alpha glucosidase)
- HCK (HCK proto-oncogene, Src family tyrosine kinase)
- PPP1R3A (protein phosphatase 1 regulatory subunit 3A)
- RYR1 (ryanodine receptor 1)
- RYR2 (ryanodine receptor 2)
- RYR3 (ryanodine receptor 3)
- SCN4A (sodium voltage-gated channel alpha subunit 4)
- STS (steroid sulfatase)
- TTN (titin)

Set: Rippling muscle disease
